Organism: Homo sapiens
Source: LncTarD

Positively regulated targets (11):
- AKT1 (AKT serine/threonine kinase 1): Testicular germ cell cancer, cell growth(+); PMID 29410498
- CDC20 (cell division cycle 20): Pancreatic cancer, cell proliferation(+);cell invasion(+); PMID 29489909
- CTNNB1 (catenin beta 1): Pre-eclampsia, WNT/beta-catenin signaling pathway(+);epithelial to mesenchymal transition(-); PMID 27853262
- PDK1 (pyruvate dehydrogenase kinase 1): Colorectal cancer, cell growth(+);cell survival(+); PMID 33029299
- TWIST1 (twist family bHLH transcription factor 1): Hepatocellular carcinoma, epithelial to mesenchymal transition(+);cell proliferation(+);cell invasion(+); PMID 27899259
- VIM (vimentin): Non-small cell lung cancer, epithelial to mesenchymal transition(-); Hepatocellular carcinoma, epithelial to mesenchymal transition(+); PMID 24967960, 27899259
- WNT3 (Wnt family member 3): Pre-eclampsia, WNT/beta-catenin signaling pathway(+);epithelial to mesenchymal transition(-); PMID 27853262
- WNT5B (Wnt family member 5B): Pre-eclampsia, WNT/beta-catenin signaling pathway(+);epithelial to mesenchymal transition(-); PMID 27853262
- ZEB1 (zinc finger E-box binding homeobox 1): Cervical cancer, ceRNA(miR-101-3p), cell proliferation(+);cell migration(+);cell invasion(+);epithelial to mesenchymal transition(+); Osteosarcoma, ceRNA(miR-101), cell proliferation(+);cell migration(+);cell invasion(+);cell growth(+); PMID 31092700, 31746422
- ZEB2 (zinc finger E-box binding homeobox 2): Osteosarcoma, ceRNA(miR-101), cell proliferation(+);cell migration(+);cell invasion(+);cell growth(+); PMID 31746422
- ZNF703 (zinc finger protein 703): Breast cancer, transcriptional regulation, cell proliferation(+);apoptosis process(-); Esophagus squamous cell carcinoma, cell viability(+); PMID 25742952, 27453415

Negatively regulated targets (5):
- DPP4 (dipeptidyl peptidase 4): Melanoma, cell proliferation(+); PMID 26829028
- miR-101-3p: Colorectal cancer, sponge, cell proliferation(+);cell invasion(+); PMID 28720069
- MMP2 (matrix metallopeptidase 2): Lung cancer, cell invasion(+);cell migration(+); PMID 26302345
- MMP9 (matrix metallopeptidase 9): Lung cancer, cell invasion(+);cell migration(+); PMID 26302345
- TGFB1 (transforming growth factor beta 1): Thyroid cancer, cancer progression(+); PMID 29234152

Targets reported both ways (2):
- CDH1 (cadherin 1): Non-small cell lung cancer, epithelial to mesenchymal transition(-); Hepatocellular carcinoma, histone modification, epithelial to mesenchymal transition(+);cell proliferation(+);cell invasion(+); PMID 24967960, 27899259
- EZH2 (enhancer of zeste 2 polycomb repressive complex 2 subunit): Lung adenocarcinoma, interact with protein, cell invasion(+);cell migration(+); Urinary bladder cancer, ceRNA(miR-101-3p), cell proliferation(+);cell metastasis(+); Hepatocellular carcinoma, interact with protein, epithelial to mesenchymal transition(+);cell proliferation(+);cell invasion(+); PMID 28796375, 27998761, 27899259

Targets, other relation (1):
- ELAVL1 (ELAV like RNA binding protein 1): Pre-eclampsia, interact with protein, WNT/beta-catenin signaling pathway(+);epithelial to mesenchymal transition(-); PMID 27853262

Regulator (lncRNA or gene): SPRY4-IT1 (SPRY4 intronic transcript 1)
